# IgG4-related disease

Organism: Mus musculus
Source: Alliance of Genome Resources disease annotations
Evidence codes: TAS traceable author statement

An autoimmune disease that is characterized by tumefactive lesions, a dense lymphoplasmacytic infiltrate rich in IgG4-positive plasma cells, storiform fibrosis, obliterative phlebitis, autoimmune pancreatitis, and sometimes elevated serum IgG4 levels affecting various organs.

Associated genes (1):
- Lat (linker for activation of T cells): implicated, TAS (Lat<tm1.1Mal>) PMID:29902238

Identifier: DOID:0080356
Parent terms: is a autoimmune disease
